GO term: all-trans retinoic acid 18-hydroxylase activity
Species: Macaca mulatta
Database: Gene Ontology annotations
Description: Catalysis of the reaction: all-trans-retinoate + O2 + reduced [NADPH--hemoprotein reductase] = all-trans-18-hydroxyretinoate + H+ + H2O + oxidized [NADPH--hemoprotein reductase].
Identifier: GO:0062183
Parent terms: is a monooxygenase activity
Aspect: molecular function
Evidence codes: IEA electronic annotation

Genes annotated directly (1):
- CYP26A1 (cytochrome P450 family 26 subfamily A member 1): enables, IEA
